# actin filament bundle

Organism: Bos taurus
Source: Gene Ontology annotations
Aspect: cellular component
Evidence codes: IBA biological aspect of ancestor; IEA electronic annotation; ISS sequence or structural similarity

An assembly of actin filaments that are on the same axis but may be oriented with the same or opposite polarities and may be packed with different levels of tightness.

Genes annotated directly (7):
- RFLNB (refilin B): is active in, IBA
- MARCKS (myristoylated alanine rich protein kinase C substrate): is active in, IBA | located in, IEA
- PLS1 (plastin 1): is active in, IBA
- DIAPH3 (diaphanous related formin 3): is active in, IEA
- VIL1 (villin 1): located in, ISS
- PLS3 (plastin 3): is active in, IBA
- RFLNA (refilin A): located in, IEA

Further genes annotated to more specific terms (53):
- SEPTIN7 (septin 7)
- ACTN4 (actinin alpha 4)
- LDB3 (LIM domain binding 3)
- PDLIM7 (PDZ and LIM domain 7)
- PDLIM1 (PDZ and LIM domain 1)
- PPP1R12B (protein phosphatase 1 regulatory subunit 12B)
- DCTN4 (dynactin subunit 4)
- SYNPO2 (synaptopodin 2)
- SHROOM4 (shroom family member 4)
- ASB2 (ankyrin repeat and SOCS box containing 2)
- GAS2L2 (growth arrest specific 2 like 2)
- AFAP1 (actin filament associated protein 1)
- ABLIM3 (actin binding LIM protein family member 3)
- EVL (Enah/Vasp-like)
- MYL12B (myosin, light chain 12B, regulatory)
- SPEF1 (sperm flagellar 1)
- SEPTIN9 (septin 9)
- PDLIM4 (PDZ and LIM domain 4)
- ACTA1 (actin alpha 1, skeletal muscle)
- CORO1B (coronin 1B)
- ANXA6 (annexin A6)
- MYLK (myosin light chain kinase)
- FBLIM1 (filamin binding LIM protein 1)
- MYH7 (myosin heavy chain 7)
- LPP (LIM domain containing preferred translocation partner in lipoma)
- SYNPO (synaptopodin)
- CALD1 (caldesmon 1)
- AFAP1L1 (actin filament associated protein 1 like 1)
- DST (dystonin)
- LUZP1 (leucine zipper protein 1)
- DIXDC1 (DIX domain containing 1)
- ACTN1 (actinin alpha 1)
- PDLIM2 (PDZ and LIM domain 2)
- PDLIM3 (PDZ and LIM domain 3)
- LIMA1 (LIM domain and actin binding 1)
- DAAM1 (dishevelled associated activator of morphogenesis 1)
- FHL3 (four and a half LIM domains 3)
- NEBL (nebulette)
- XIRP2 (xin actin binding repeat containing 2)
- MYH14 (myosin heavy chain 14)
- PPP1R12A (protein phosphatase 1 regulatory subunit 12A)
- FHOD1 (formin homology 2 domain containing 1)
- TRIP6 (thyroid hormone receptor interactor 6)
- SEPTIN12 (septin 12)
- BLOC1S6 (biogenesis of lysosomal organelles complex 1 subunit 6)
- GAS2L1 (growth arrest specific 2 like 1)
- ZYX (zyxin)
- VANGL2 (VANGL planar cell polarity protein 2)
- PPP1R12C (protein phosphatase 1 regulatory subunit 12C)
- ACTA2 (actin alpha 2, smooth muscle)
- FAM107A (family with sequence similarity 107 member A)
- PALLD (palladin, cytoskeletal associated protein)
- MYH9 (myosin heavy chain 9)

Identifier: GO:0032432
Parent terms: is a cellular anatomical structure; part of actin cytoskeleton
Child terms with annotated genes: contractile actin filament bundle (53)
